Organism: Homo sapiens
Source: Enrichr library lncHUB lncRNA Co-Expression
Set type: genes whose expression correlates most with the named gene across public RNA-seq samples
Resource: https://amp.pharm.mssm.edu/lnchub/

Genes (100):
- ACCS (1-aminocyclopropane-1-carboxylate synthase homolog (inactive))
- ADGRE2 (adhesion G protein-coupled receptor E2)
- AFF2 (ALF transcription elongation factor 2)
- AGAP5 (ArfGAP with GTPase domain, ankyrin repeat and PH domain 5)
- AGAP9 (ArfGAP with GTPase domain, ankyrin repeat and PH domain 9)
- AHSP (alpha hemoglobin stabilizing protein)
- ALAS2 (5'-aminolevulinate synthase 2)
- ARMH1 (armadillo like helical domain containing 1)
- AZU1 (azurocidin 1)
- BAHCC1 (BAH domain and coiled-coil containing 1)
- CCDC200 (coiled-coil domain containing 200)
- CCDC57 (coiled-coil domain containing 57)
- CD244 (CD244 molecule)
- CD33 (CD33 molecule)
- CD96 (CD96 molecule)
- CDK6 (cyclin dependent kinase 6)
- CERKL (CERK like autophagy regulator)
- CHST12 (carbohydrate sulfotransferase 12)
- CLEC11A (C-type lectin domain containing 11A)
- CNTRL (centriolin)
- CPA3 (carboxypeptidase A3)
- CSF3R (colony stimulating factor 3 receptor)
- CST7 (cystatin F)
- CTSW (cathepsin W)
- CYTL1 (cytokine like 1)
- DENND10 (DENN domain containing 10)
- DENND3 (DENN domain containing 3)
- DOCK2 (dedicator of cytokinesis 2)
- DOK3 (docking protein 3)
- ELANE (elastase, neutrophil expressed)
- EPB42 (erythrocyte membrane protein band 4.2)
- GAB3 (GRB2 associated binding protein 3)
- GCSAML (germinal center associated signaling and motility like)
- GFI1 (growth factor independent 1 transcriptional repressor)
- GFI1B (growth factor independent 1B transcriptional repressor)
- GOLGA8K (golgin A8 family member K)
- GOLGA8N (golgin A8 family member N)
- GOLGA8O (golgin A8 family member O)
- GOLGA8Q (golgin A8 family member Q)
- GOLGA8R (golgin A8 family member R)
- GOLGA8T (golgin A8 family member T)
- GPR174 (G protein-coupled receptor 174)
- GYPA (glycophorin A (MNS blood group))
- GYPB (glycophorin B (MNS blood group))
- HBD (hemoglobin subunit delta)
- HBM (hemoglobin subunit mu)
- HEMGN (hemogen)
- HGF (hepatocyte growth factor)
- HPGDS (hematopoietic prostaglandin D synthase)
- HSH2D (hematopoietic SH2 domain containing)
- IGLL1 (immunoglobulin lambda like polypeptide 1)
- INPP5D (inositol polyphosphate-5-phosphatase D)
- ITGA4 (integrin subunit alpha 4)
- KLF1 (KLF transcription factor 1)
- KLHL33 (kelch like family member 33)
- LAT2 (linker for activation of T cells family member 2)
- LINGO3 (leucine rich repeat and Ig domain containing 3)
- LPAR4 (lysophosphatidic acid receptor 4)
- LYL1 (LYL1 basic helix-loop-helix family member)
- MACROH2A1 (macroH2A.1 histone)
- MPHOSPH9 (M-phase phosphoprotein 9)
- MPO (myeloperoxidase)
- MS4A3 (membrane spanning 4-domains A3)
- MYB (MYB proto-oncogene, transcription factor)
- NDST2 (N-deacetylase and N-sulfotransferase 2)
- NFE2 (nuclear factor, erythroid 2)
- NPIPB8 (nuclear pore complex interacting protein family member B8)
- NPIPB9 (nuclear pore complex interacting protein family member B9)
- NRROS (negative regulator of reactive oxygen species)
- NTNG2 (netrin G2)
- OGT (O-linked N-acetylglucosamine (GlcNAc) transferase)
- OR2G2 (olfactory receptor family 2 subfamily G member 2)
- P2RX1 (purinergic receptor P2X 1)
- P2RY8 (P2Y receptor family member 8)
- PARVG (parvin gamma)
- PIK3R6 (phosphoinositide-3-kinase regulatory subunit 6)
- PLPPR3 (phospholipid phosphatase related 3)
- POLE (DNA polymerase epsilon, catalytic subunit)
- PRSS57 (serine protease 57)
- PTX4 (pentraxin 4)
- RAB44 (RAB44, member RAS oncogene family)
- RFX8 (regulatory factor X8)
- RGS18 (regulator of G protein signaling 18)
- S100Z (S100 calcium binding protein Z)
- SEC31B (SEC31 homolog B, COPII component)
- SLC22A16 (solute carrier family 22 member 16)
- SLFN14 (schlafen family member 14)
- SOFU1 (sperm-oocyte fusion factor 1)
- SPDYE17 (speedy/RINGO cell cycle regulator family member E17)
- SPDYE21 (speedy/RINGO cell cycle regulator family member E21)
- SPDYE8 (speedy/RINGO cell cycle regulator family member E8)
- SPDYE9 (speedy/RINGO cell cycle regulator family member E9)
- SPN (sialophorin)
- SPNS3 (SPNS lysolipid transporter 3, sphingosine-1-phosphate (putative))
- STAB1 (stabilin 1)
- TEC (tec protein tyrosine kinase)
- TESPA1 (thymocyte expressed, positive selection associated 1)
- TEX52 (testis expressed 52)
- VSTM1 (V-set and transmembrane domain containing 1)
- ZNF70 (zinc finger protein 70)

Gene set: LINC01262
